# negative regulation of follicle-stimulating hormone secretion

Organism: Sus scrofa
Source: Gene Ontology annotations
Aspect: biological process
Evidence codes: IEA electronic annotation; ISS sequence or structural similarity

Any process that stops, prevents, or reduces the frequency, rate or extent of the regulated release of follicle-stimulating hormone.

Genes annotated directly (1):
- INHBB (inhibin subunit beta B): involved in, IEA; ISS

Identifier: GO:0046882
Synonyms: down regulation of follicle-stimulating hormone secretion; down-regulation of follicle-stimulating hormone secretion; downregulation of follicle-stimulating hormone secretion; negative regulation of follicle stimulating hormone secretion
Parent terms: is a negative regulation of gonadotropin secretion; is a regulation of follicle-stimulating hormone secretion
Regulates: negatively regulates follicle-stimulating hormone secretion
